# FOXJ2 (forkhead box J2)

Organism: Homo sapiens
Source: ChEA3 tissue library, cervix
Content: genes co-expressed with the factor in samples of this tissue

Co-expressed genes (300):
ZBTB4, CNOT12, LDB1, DAB2IP, CANT1, TESK1, ORMDL3, ACVR1B, PLD2, ZC3H7B, APP, ENTPD6, PIAS3, PGAP3, MINK1, CYTH3, FAM219A, TOX2, PHF2, NDST1, OXCT2, POLDIP3, RTKN, KCTD2, TRADD,
MAP3K3, UBTD1, ANKS1A, MAPKAPK2, ABHD12, DVL3, MAP7D1, DNAL4, RAB35, HDLBP, ZBTB22, RHBDF1, ARHGEF7, NAB2, BICD2, ATAT1, XKR8, VANGL1, RGS14, PLCG1, STK35, PACSIN2, MEX3D, KLF16, SAP130,
THAP8, SLC41A1, NFE2L1, CLSTN1, TRAPPC10, STARD3, WFS1, CPOX, ZDHHC5, MAPRE3, TRIP10, GNA11, TAB1, TBC1D22B, EPDR1, GDI1, CADM4, MTSS2, STIMATE, ZNF609, PIP4K2B, TMCC2, MAPK7, DGCR2, PPP5C,
CD276, HYOU1, APLP2, BOK, NMT1, SLC38A12, CALM3, VCF1, EPN2, A4GALT, TRIM26, RRBP1, TRAM2, SEC24C, TULP3, SLC44A2, CDH24, MBD1, PTPRA, LRP10, TMEM131, RAB11FIP3, MFN2, PPM1J, SHB,
ROGDI, CCM2, USP35, MTMR4, LTBP3, PCDH1, ZDHHC3, SH3BP5L, DAXX, RAB11FIP5, ADCK2, RAB11B, ATXN7L3, ARAP3, TEF, UNK, BAK1, MRTFA, DDR1, PLXNB2, PXN, LASP1, SNPH, ADD1, SH3GL1P3,
ZNF318, NECTIN2, ATP2B4, MOB2, MOB3C, QSOX1, KEAP1, CDR2L, PRCD, PPP2R5B, EIF4G1, MYO1C, DNAJC5, GNL1, TSLIG3A, AP2M1, EVI5L, FDXR, INTS15, BAIAP2L2, LGALS3BP, IQSEC2, DAPK3, HABP4, HEBP2,
VPS37C, SLC9A1, CHPF, MPZL1, FANCE, CASC3, FGD1, SEC61A1, POFUT2, PYGB, PMM1, DSTNP1, INO80B, INKA1, ARHGAP32, GABBR1, STBD1, TMBIM1, PRR12, SMAD3, USP20, LMNB2, LAMP1, AP1S1, UNC119,
OAF, HOMER3, CTDSP2, GIPC1, BCL9, CMTM1, YEATS2, TMEM185A, LPAR2, ZNF212, YIPF2, AGAP3, LEMD2, BRME1, FAM53B, S1PR5, PPP1R3D, KMT5A, CHAD, ATN1, SEPTIN8, DPP3, SLC23A2, PPP1R18, FAM171A2,
UBTF, ATRN, PPP1R14A, NOD1, MTA3, CHTF8, P4HB, PLEKHG5, AGPAT1, CCDC102A, RHOC, SPATC1L, PDIA4, ENDOD1, CRIP2, SPSB1, PEA15, LAMC1, TTLL11, TMEM63B, PEX14, SNX33, ZNF497, PLEKHN1, APMAP,
FAM168B, OGFR, RBFOX2, KIRREL1, DYNLL2, SEMA7A, ANKRD52, MAST2, BAZ2A, LRRC8A, PEX5, RARG, TRIM8, STRADA, ZNF282, UBE2O, OSBPL7, PRKD2, KLF13, IL17D, TNFRSF21, AKAP1, RANBP10, MMP28, BCORL1,
SCAF4, TLN1, DHRS12, SH3PXD2A, TGFBRAP1, XXBAC-BPG246D15.9, CSK, CALR, PHC2, C2CD2, CAVIN1, ERLIN1, B3GLCT, INO80E, AGPAT3, PRRC2A, LRRC42, MBOAT7, CCR10, ANKS6, KLF3, INAFM1, CAPN2, CMTR1, ZDHHC18,
RASA3, ADAMTS14, BCL9L, MYO5B, NXN, RETREG2, DCAF7, RP11-343C2.11, CD9, TAOK2, SHANK3, PCGF2, RAI1, ZBED4, MGAT5, RYK, GTPBP6, GBF1, PER1, FBXL14, SOX12, ATG16L1, DYRK3, LLGL1, SLC35F2
